Organism: Homo sapiens
Source: Enrichr library CellMarker 2024
Set type: marker genes of a cell type
Resource: http://bio-bigdata.hrbmu.edu.cn/CellMarker/

Genes (9):
CLEC10A, CLEC4A, FCER1A, ID2, IRF4, ITGAX, KLF4, SIRPA, ZEB2

Set: Myeloid Dendritic Cell Peripheral Blood Human
